DNA2-related mitochondrial DNA deletion syndrome ORPHA:352470
Homo sapiens, Enrichr library Orphanet Augmented 2021

Set type: genes associated with a disease
Resource: http://www.orphadata.org/

Genes (101):
LIN9, MAD2L1, POLE2, FBXO5, CENPF, ARHGAP11A, ECT2, POLQ, DEPDC1, BRCA1, BRIP1, PPAT, PARPBP, FANCD2, DEPDC1B, WDHD1, MCM4, SGO2, TOPBP1, RFWD3, GINS1, CHEK1, KIF15, CCDC138, ATAD5,
DTL, NCAPG, RFC3, FANCB, SMC4, AUNIP, RAD54B, NDC1, PRC1, KIF14, SASS6, TICRR, PLK4, KIF11, CLSPN, BUB1, ATAD2, NUF2, MND1, MCM10, RAD51AP1, DSCC1, MTBP, CKAP2L, ZWILCH,
CDCA2, MCM8, MSH6, HMMR, DNA2, KIF23, SGO1, CDC7, NUSAP1, NUP205, ORC1, HELLS, NUP155, KIF20B, EXO1, CDC25A, ERCC6L, CKAP2, FIRRM, DLGAP5, SMC2, CDC6, WDR76, CSE1L, ZGRF1,
NCAPG2, NEIL3, STIL, KIF18A, BLM, SUV39H2, NDC80, KNL1, ASPM, DDIAS, XPO1, SKA3, CENPE, TTK, CENPI, POLA1, RFC5, ESCO2, BUB1B, CIP2A, FANCI, TMPO, CCNA2, KNTC1, HAUS6,
NUP107
